Gene list: MP_ABNORMAL_SEBOCYTE_MORPHOLOGY
Species: Mus musculus
Database: MSigDB 2026.2.Mm, Mammalian Phenotype Ontology
Description: any structural anomaly of the highly specialized, sebum-producing epithelial cells of the sebaceous glands that release their content by rupture of the cell membrane and cellular degradation (holocrine secretion); these cells are most commonly found in the skin in association with hair follicles (forming the pilosebaceous unit), where they arise from hair follicle keratinocytes, but there are also sebaceous glands not associated with a hair follicle; the latter have special functions as secretion of pheromones or corneal protection
Exact source: MP:0013375

Members (10):
- Far2 (fatty acyl CoA reductase 2)
- Cidea (cell death-inducing DNA fragmentation factor, alpha subunit-like effector A)
- Gjb6 (gap junction protein, beta 6)
- Scd1 (stearoyl-Coenzyme A desaturase 1)
- Plcd1 (phospholipase C, delta 1)
- Hr (Hr, lysine demethylase and nuclear receptor corepressor)
- Krt10 (keratin 10)
- Fa2h (fatty acid 2-hydroxylase)
- Acer1 (alkaline ceramidase 1)
- Awat2 (acyl-CoA wax alcohol acyltransferase 2)
